SLVL
Homo sapiens, Harmonizome dataset COSMIC Cell Line Gene Mutation Profiles

A immortal human spleen-derived cell line cell that has the characteristics: Human cell line derived from splenic B cell lymphoma. (Cell Line Ontology, CLO_0050869)

Set type: cell line
Association: gene-cell line associations by mutation of gene in cell line
Measurement: gene mutation by data aggregation

Genes (745):
ABCA10, ABCA13, ABCA2, ABCA4, ABCB1, ABCC10, ABL1, ACACA, ACLY, ACOT2, ACSL4, ACSM1, ACSM5, ACTG1, ACTRT3, ADAM2, ADAM7, ADCY6, ADGRF3, ADH7, AEBP1, AFAP1L1, AFAP1L2, AFF2, AGBL1,
AHNAK, AHNAK2, AIF1, AK7, AKAP13, ALK, ALMS1, ALOX5, ALPK2, AMBP, AMIGO3, AMOTL1, AMT, ANK3, ANKFN1, ANKRD13D, ANKRD30A, ANKRD30BL, ANO7, ANTXR1, APIP, ARAP2, ARFGEF1, ARG2, ARHGAP18,
ARHGAP30, ARHGAP31, ARHGDIA, ARHGEF18, ARHGEF19, ARHGEF3, ARID1B, ARPP21, ASB3, ASPM, ATAD2B, ATAD5, ATN1, ATP10B, ATP11C, ATP2A3, ATP5F1A, AVPR1A, BACH1, BAG6, BBS7, BCLAF1, BET1L, BIRC3, BMF,
BPTF, BRD10, BTNL8, C2CD2, CACNA1H, CAGE1, CAPN12, CAPN9, CARD8, CASKIN1, CAVIN3, CCDC60, CCDC81, CCN2, CCSER1, CD81, CD96, CDC25A, CDC42BPG, CDC42SE2, CDCP2, CDK14, CDKN2A, CELSR3, CEP162,
CEP164, CEP290, CES5A, CHRM3, CIDEC, CKMT1A, CLASRP, CLDN9, CLEC12B, CLMN, CLMP, CMKLR1, CNTN4, COG5, COL11A1, COL18A1, COL5A1, COL6A2, COL9A1, COMMD4, CPAMD8, CPNE1, CPXM2, CRACR2A, CREG1,
CRIPAK, CWF19L2, CYGB, CYP11A1, CYP2C9, CYP4A11, DBH, DBN1, DCAF12L1, DCAKD, DCDC2, DDAH2, DDHD2, DDX12P, DDX28, DDX54, DDX55, DFFA, DGKH, DHRS12, DHX58, DIP2C, DIS3, DMBT1, DMGDH,
DMRTB1, DMTN, DNAH11, DNAH17, DNAI7, DNAJC28, DND1, DNM1, DPP8, DPP9, DSCAML1, DTX1, DVL3, DYNC1H1, EBF4, ECE2, ECPAS, EEF2KMT, EFCAB11, EFCAB5, EFNB3, EGLN1, EGR4, EHD3, EHMT2,
EIF3A, EIF3G, EIF4ENIF1, ELAVL2, ELOB, EMB, EMP1, EP400, EPC2, EPHA2, EPHB1, EPHB3, EPPK1, EPS8L1, EPS8L3, ERC2, ERCC6L, ERICH1, ESCO2, EXPH5, FAH, FAM117B, FAM124A, FAM135A, FAM153B,
FAM180B, FAM181A, FAM219A, FAM234B, FAM47C, FANCC, FANCM, FASN, FASTKD1, FAT4, FBXO47, FCGBP, FCN3, FILIP1, FLG2, FOXA2, FREM3, FRK, FRY, FZD7, GABARAPL2, GABRD, GANAB, GAPVD1, GBP3,
GCA, GDPD5, GEMIN5, GGT5, GH1, GINS4, GLA, GLB1, GLRA1, GNL2, GNRH2, GOLGA3, GOLGA5, GON4L, GPCPD1, GPR139, GPR146, GPR149, GPR156, GPR34, GPR37L1, GPR75, GRAMD4, GREM2, GRIN3A,
GRM2, GTF2A1L, GTF2H4, GTF3C1, GTF3C4, GTF3C5, H2AC25, HADHA, HAUS5, HCFC1, HCLS1, HCRTR2, HDAC6, HEATR5A, HECTD1, HECW1, HIRA, HIRIP3, HLX, HMCN1, HOXB2, HTR7, HUWE1, IBTK, IFFO2,
IGHMBP2, IL11RA, IL1RAP, IL22, INPP5A, IQCE, IQGAP3, IRS1, ISX, ITGAL, ITGAX, JAM2, JAZF1, KANK1, KAT6A, KAT6B, KCNK16, KCTD15, KDELR3, KDM4C, KDR, KHSRP, KIAA1671, KIRREL2, KLC4,
KLF12, KLHDC7A, KLK14, KLK8, KPRP, KRT5, KRTAP16-1, KRTAP5-10, LAD1, LAMA1, LAMA3, LCT, LILRB5, LMF1, LMO2, LMTK1, LOXHD1, LOXL4, LRBA, LRP1, LRP1B, LRP8, LTBP1, LTN1, LY75,
LYZL2, MACF1, MACROD2, MACROH2A1, MAML3, MAN1A2, MAN1B1, MAN2C1, MAP1A, MAP3K19, MAP3K4, MAP4K4, MAPK9, MARK2, MBD5, MBTD1, MC1R, MCM5, MCTP2, MDGA1, MED13, MEF2C, MEGF11, MEGF8, MFSD2B,
MGA, MGAT3, MKRN2, MLLT10, MMRN2, MORC1, MORN1, MPDZ, MPHOSPH10, MRPS18C, MRRFP1, MRTFB, MS4A1, MSANTD4, MSH2, MSH3, MSLN, MST1R, MTCL1, MTFR1, MTMR4, MUC12, MUC16, MUC21, MUC4,
MYBPC3, MYH7, MYH7B, MYL11, MYO18B, MYO19, MYO1F, MYO9B, MYOF, MYPN, NCF4, NCOR2, NEB, NECAP1, NEFH, NEK7, NFIA, NFIL3, NFKBIZ, NIN, NLRP10, NLRP7, NOL4, NOS3, NOTCH2,
NPC1L1, NPHP1, NPM3, NRP1, NRXN2, NT5M, NUP205, NUP93, NXPH3, OAZ1, OBSCN, ODC1, OFCC1, OR10A3, OR1F1, OR2C1, OR2T11, OR2T2, OR4B1, OR4D9, OR4E2, OR51H1, OR51I1, OR56B4, OR5B12,
OR5H14, OR5I1, OR6C4, OR8D4, OTOF, OTOGL, OTOP3, OTUD3, OVCH1, P2RX7, P2RY11, PAK4, PALM, PALM2AKAP2, PALS1, PAPPA, PARM1, PARP2, PCDHA6, PCDHB6, PCDHG@, PCDHGA1, PCDHGA10, PCDHGA11, PCDHGA12,
PCDHGA3, PCDHGA4, PCDHGA5, PCDHGA6, PCDHGA7, PCDHGA8, PCDHGA9, PCDHGB1, PCDHGB2, PCDHGB3, PCDHGB4, PCDHGB6, PCDHGB7, PCDHGC3, PCDHGC4, PCDHGC5, PCLO, PCNT, PCNX1, PCSK5, PDXDC1, PDZRN3, PEDS1, PEDS1-UBE2V1, PFAS,
PHLPP1, PIK3C2G, PIK3CG, PIK3R5, PKD1, PKD2L1, PKP4, PLEC, PLEKHA5, PLEKHA7, PLEKHH1, PLOD1, PLSCR4, PLVAP, PNPLA3, PODXL, POLE, PON1, POTEF, PPAN-P2RY11, PPIA, PPL, PPP1R13B, PPP1R3F, PPP3CC,
PRAMEF12, PRPS1, PRR15L, PRRC2C, PRUNE2, PSG3, PTBP2, PTK2, PTPRJ, PTPRK, PUS7L, PVR, PVRIG, PYDC1, RAB11FIP1, RAI2, RAPH1, RARB, RASGRP2, RASSF5, RBCK1, RBL1, RBM23, RCAN1, RETSAT,
REV1, REXO1, RFC5, RFLNA, RGS22, RHPN2, RINT1, RNF144B, RNF216, ROBO1, ROCK2, RP1L1, RPL8, RPS6KA4, RPS6KC1, RTL9, RTN4, RYK, RYR1, S1PR1, SACS, SAE1, SASH1, SATL1, SCGB2B2,
SCLT1, SCRN2, SCYL2, SDCBP2, SEC16B, SENP5, SERPINE1, SETD2, SGK1, SH2B3, SH3RF3, SIX4, SLC12A6, SLC15A1, SLC17A8, SLC25A15, SLC25A27, SLC27A3, SLC34A2, SLC36A4, SLC39A8, SLC41A2, SLC43A3, SLC5A11, SLC60A2,
SLC7A3, SLC7A5, SLC9A5, SLC9C2, SLCO4A1, SLITRK5, SLX4, SMC4, SMG7, SMPD3, SNX19, SNX29, SNX29P1, SNX29P2, SNX7, SOAT2, SORCS1, SPAG17, SPATA24, SPESP1, SPHKAP, SPIDR, SPINK5, SPON1, SPRTN,
SPTBN5, SPTY2D1, SRCIN1, SRPK2, SRRM1, SSH3, ST14, STAB2, STC2, STEAP3, STK11IP, STON1-GTF2A1L, STOX2, STRA6, STRN4, STX1A, SUSD3, SV2A, SYNE3, SYTL4, SYTL5, SZT2, TACC1, TACC2, TADA1,
TAF4, TAF5, TANC2, TARBP2, TAS1R2, TBC1D2, TBC1D25, TBC1D2B, TBX15, TBX20, TCERG1L, TCP11L1, TENM1, TENT5C, TEP1, TEPSIN, TFCP2, THSD7B, TIMM44, TIMM8A, TKFC, TKTL1, TMEM102, TMEM107, TMEM132A,
TMEM132B, TMEM145, TMEM161A, TMEM177, TMEM54, TMPRSS11B, TMPRSS3, TMPRSS7, TMTC2, TNFRSF10B, TNFRSF9, TNK2, TOP2A, TP53, TPTE, TRIM17, TRIM24, TRIM32, TRIM36, TRIM49C, TRIM67, TRIOBP, TRIP10, TRIP11, TRPM3,
TRPM5, TSC22D4, TSPAN7, TSPYL1, TSPYL5, TTC3, TTN, TUBGCP3, TYRO3, UBA52, UBASH3B, UPF3A, URB2, USP31, UTP25, VCAN, VIPAS39, VN2R1P, VOPP1, VSTM5, VWA2, VWDE, WAPL, WARS1, WASHC4,
WDR6, WDR87, WDR88, WDR90, WNK1, XBP1, XIRP2, XPO4, XPO5, YME1L1, ZBTB46, ZC2HC1C, ZFP64, ZFYVE16, ZKSCAN7, ZMIZ2, ZNF189, ZNF211, ZNF222, ZNF276, ZNF28, ZNF367, ZNF442, ZNF443, ZNF479,
ZNF521, ZNF528, ZNF532, ZNF536, ZNF573, ZNF574, ZNF577, ZNF646, ZNF677, ZNF737, ZNF76, ZNF766, ZNF788P, ZP2, ZRANB3, ZSCAN23, ZSCAN30, ZSWIM2, ZXDB, ZZEF1
